Organism: Rattus norvegicus
Source: miEAA, GO Annotations indirect mature

microRNAs (3):
- rno-miR-132-3p
- rno-miR-29a-3p
- rno-miR-9a-5p

microRNA set: neuromuscular process (GO:0050905)
